Organism: Drosophila melanogaster
Source: Alliance of Genome Resources curated wild-type expression

Genes expressed here (30):
- ind (intermediate neuroblasts defective): (embryonic stage 9, RNA in situ) PMID:12835380; (embryonic stage 11, RNA in situ) PMID:12835380; 1 more
- cas (castor): (embryonic stage 10, immunohistochemistry) PMID:12835380; (embryonic stage 11, in situ reporter) PMID:12835380; 4 more
- sc (scute): (embryonic stage 11, immunohistochemistry) PMID:12835380; (embryonic stage 9, immunohistochemistry) PMID:12835380; 1 more
- svp (seven up): (embryonic stage 9, in situ reporter) PMID:12835380; (embryonic stage 9, in situ reporter) PMID:7884047; 4 more
- dac (dachshund): (embryonic stage 10, immunohistochemistry) PMID:12835380; (embryonic stage 11, immunohistochemistry) PMID:12835380; 1 more
- slp1 (sloppy paired 1): (embryonic stage 9, immunohistochemistry) PMID:12835380; (embryonic stage 10, immunohistochemistry) PMID:12835380; 1 more
- en (engrailed): (embryonic stage 10, in situ reporter) PMID:12835380; (embryonic stage 9, in situ reporter) PMID:12835380; 1 more
- ac (achaete): (embryonic stage 9, immunohistochemistry) PMID:12835380; (embryonic stage 11, immunohistochemistry) PMID:12835380; 1 more
- nub (nubbin): (embryonic stage 10, immunohistochemistry) PMID:12835380; (embryonic stage 11, immunohistochemistry) PMID:12835380; 1 more
- ems (empty spiracles): (embryonic stage 11, immunohistochemistry) PMID:12835380; (embryonic stage 10, immunohistochemistry) PMID:12835380; 1 more
- hb (hunchback): (embryonic stage 10, immunohistochemistry) PMID:12835380; (embryonic stage 11, immunohistochemistry) PMID:12835380; 1 more
- klu (klumpfuss): (embryonic stage 11, in situ reporter) PMID:12835380; (embryonic stage 10, immunohistochemistry) PMID:12835380; 4 more
- wg (wingless): (embryonic stage 9, immunohistochemistry) PMID:12835380; (embryonic stage 10, immunohistochemistry) PMID:12835380; 1 more
- hh (hedgehog): (embryonic stage 11, in situ reporter) PMID:12835380; (embryonic stage 9, in situ reporter) PMID:12835380; 1 more
- vnd (ventral nervous system defective): (embryonic stage 9, immunohistochemistry) PMID:12835380; (embryonic stage 11, immunohistochemistry) PMID:12835380; 1 more
- gsb (gooseberry): (embryonic stage 11, immunohistochemistry) PMID:12835380; (embryonic stage 11, immunohistochemistry) PMID:12835379; 4 more
- ey (eyeless): (embryonic stage 11, immunohistochemistry) PMID:12835380; (embryonic stage 10, immunohistochemistry) PMID:12835380; 4 more
- run (runt): (embryonic stage 10, immunohistochemistry) PMID:12835380; (embryonic stage 9, immunohistochemistry) PMID:12835380; 1 more
- Rx (Retinal Homeobox): (late third instar larval stage, immunohistochemistry) PMID:27455861
- oc (ocelliless): (embryonic stage 10, immunohistochemistry) PMID:12835380; (embryonic stage 9, immunohistochemistry) PMID:12835380; 1 more
- mirr (mirror): (embryonic stage 9, in situ reporter) PMID:12835380; (embryonic stage 9, in situ reporter) PMID:11880345; 4 more
- lbe (ladybird early): (embryonic stage 11, immunohistochemistry) PMID:12835380; (embryonic stage 10, immunohistochemistry) PMID:12835380; 1 more
- tll (tailless): (embryonic stage 11, in situ reporter) PMID:8443106; (embryonic stage 11, in situ reporter) PMID:12835380; 4 more
- l(1)sc (lethal of scute): (embryonic stage 10, immunohistochemistry) PMID:12835380; (embryonic stage 9, immunohistochemistry) PMID:12835380; 1 more
- toy (twin of eyeless): (embryonic stage 9, RNA in situ) PMID:12835380; (embryonic stage 10, immunohistochemistry) PMID:12835380; 4 more
- ato (atonal): (embryonic stage 10, immunohistochemistry) PMID:12835380; (embryonic stage 11, immunohistochemistry) PMID:12835380; 1 more
- sna (snail): (embryonic stage 9, immunohistochemistry) PMID:11731450
- hkb (huckebein): (embryonic stage 9, RNA in situ) PMID:12835380; (embryonic stage 9, in situ reporter) PMID:12835380; 4 more
- unpg (unplugged): (embryonic stage 9, in situ reporter) PMID:12835380; (embryonic stage 11, in situ reporter) PMID:12835380; 1 more
- Cadps (Calcium-dependent secretion activator): (late extended germ band stage, RNA in situ) PMID:11516399; (embryonic stage 15, RNA in situ) PMID:11516399; 6 more

Further genes annotated to more specific terms (34):
14-3-3zeta, apt, clu, CycB, CycE, D, Doc2, dpn, dup, E(spl)m8-HLH, eIF3b, gcm, gcm2, geminin, grh, hbn, hth, Imp, insc, lama, nab, NijA, Nop56, odd, Pka-C1,
rho, RPA3, RpL10Ab, RpL30, scrib, slp2, so, Vsx1, wor

Structure: protocerebral neuroblast
A neuroblast located in the protocerebrum. None of these are serial homologues of neuroblasts found in the thoracic neuromeres (Urbach et al., 2016).
Identifier: FBbt:00001334
Parent terms: is a procephalic neuroblast; part of protocerebrum
Child terms with annotated genes: anterior protocerebral neuroblast (1); central protocerebral neuroblast (3); posterior protocerebral neuroblast (4); neuroblast MBp (14); optic neuroblast (28); neuroblast DPM (1); neuroblast DPL (1)
